H3K79me2 A549 hg19
Homo sapiens, Enrichr library ENCODE Histone Modifications 2015

Set type: genes marked by a histone modification in a cell type, from ChIP-seq
Resource: http://genome.ucsc.edu/ENCODE/downloads.html

Genes (2786):
IQCE, ZNF227, C1orf52, FBXL20, TUBB2A, SLC35D4, VAT1, TM4SF18, ORAI2, PSMB6, DDX12P, TMEM256, ATG4A, LOC642846, IFT27, ADA, TVP23B, CIDECP1, MIR3687, FXYD5, ZNF160, SNORD105, PRXL2B, NICOL1, SMDT1,
FCSK, DFFA, MIR326, RSPRY1, RPL10, ZNF593, NHLRC2, EFCAB11, UNC13B, TP53INP1, ZNF225, LAMTOR2, NBR2, CLDN12, PSMB10, KCTD21, MINDY1, MRPL45, MYL6B, SSR4, NUBPL, ANKS1A, FANCG, HOGA1, LTO1,
MRPL4, SETD4, AGBL5, H4C2, NIT1, CCDC180, TANGO6, ZNF542P, NDUFAF1, NHLRC1, RNF41, NFATC2, RFX1, TBC1D24, ZNF583, TWSG1, CUL9, GADD45GIP1, GNPNAT1, TMEM14C, EPS8L2, BLVRB, DUSP23, TEAD2, TBC1D8B,
SDSL, TAS2R19, LOC729678, PCYOX1L, NAT9, PIMREG, GOLPH3L, LOC284801, CTPS2, SERPINB8, KSR1, H2BC10, SEMA4F, LOC219347, SNORD50A, POLRMT, CHMP4A, SLC22A23, GTF2H2C_2, ZNF213, SLC29A2, SACK1G, ATP6V1E1, IDUA, ABTB1,
MANBA, C22orf23, DNASE1L1, PLPPR2, HSD52, EIF5A2, BRF2, SDHA, CC2D1A, PHKA2, CCDC22, MDP1, ZNG1B, PMPCA, PPWD1, MBD1, DCPS, UBL7, SH2D3A, IRAK2, ELMOD3, COG6, TMEM161A, THAP3, PXYLP1,
TMEM101, WDR70, LAMTOR4, TIRAP, PLAUR, CEP43, CYREN, SNORD73A, PHOSPHO2-KLHL23, HOXC4, ARHGAP19-SLIT1, GET3, MIR570, CILK1, PABPC1L, MIR181A1, THBS3, SNHG32, CFAP68, TRAPPC4, FAM110A, AK1, KIAA1671, ZNF224, MANEAL,
MYD88, TAF6L, SPCS1, CABYR, SNORD1B, NSUN5, LOC652276, MTCP1, TRPT1, GSTK1, IFT20, ZFYVE19, ARHGEF10L, SNORA10, TRAPPC2B, ARL2-SNX15, FRS3, SPACA9, LOC100192204, PPIL6, ZNF564, LRSAM1, SLC35A3, MIR1277, GCA,
ARID3A, CCNE1, AGPAT1, CHEK2, SAYSD1, LOC150197, GPX8, NSMCE1, TBL3, RPS4Y2, WDR37, SNORD81, RABEPK, ORC1, RPL41, LINC00467, LZTR1, MIR2909, MEG3, MYCBP, POGLUT1, RNF166, RNF123, NDUFA3, TMEM203,
CDC42SE1, KLHDC3, ISOC2, RBM20, HSD17B10, MATN3, USP30, ZNF229, ZNF324, RPAP1, OSTM1, CHST12, CENPQ, FAM114A1, AARS2, SNORA79, SLC25A16, ZFAS1, LOC153684, ZNF350, C17orf58, H2BC18, CRYL1, SLC45A4, TMEM214,
TPGS1, SNORD33, MIR1282, TIPE1, SNORD139, INTU, LOC375295, TARS3, MT2A, TRADD, TRMT10B, PALB2, KDM4D, IL17RC, CHCHD4, NUP43, IRGQ, FOS, NIPA2, NAA38, LOC100128881, ENOX2, CHDH, POMGNT2, FAM220A,
MIR1205, MIR4749, MED16, SPOUT1, MIR3177, LOC595101, RNF207, TRMT6, MATCAP1, CNNM4, HAS2, CDPF1, MED23, STAT6, BORCS7-ASMT, ZNF234, MAD1L1, ABRAXAS1, DYNC2LI1, VPS45, TPRG1L, MBLAC1, PPIEL, CLCN2, SNORD108,
PGM2, PCGF6, LLGL1, PCCB, ETFRF1, TIMP1, MIR4472-2, ZNF717, RPL23A, PDCD11, EOGT, GATA3, NAGK, ERAL1, MOSPD1, MIR194-2, MST1R, PBX2, ZC3H12A, KCNK5, LOC100506801, MORN4, NBPF10, SUGP2, SLC36A1,
LOC730102, TYK2, EIF3F, LCA5L, PWAR5, BRCA1, SEPSECS, MIR4669, BSN-DT, MIR574, SERTAD1, MVD, C1orf53, SECTM1, SH2B1, LOC339874, AFG1L, POLR1H, MOB3A, ZNF862, TK2, EXD2, MIR550A3, RAMAC, SIRT3,
VMA12, BRCA2, C1RL-AS1, GBA1LP, ZNF22, TMEM256-PLSCR3, SNORD64, ASB16-AS1, MARVELD1, SIRT6, SNORA71A, TCTN1, SIAH1, LOC100134368, MRM3, SHKBP1, TCEAL8, SLC25A12, DNAJC17, CCNL2, ECHS1, SNRNP35, HOXC6, TRIM5, LINC00173,
TXNL4B, MRPL58, NUP188, TRAPPC2, SNAI3-AS1, ZNF747, NUP58, NFATC2IP, PRICKLE4, MRPS10, MAP3K7CL, RNH1, MRPL16, EIF1AY, NUCB1, SMIM8, POLL, LOC100506668, GPR135, RNF187, ATP5PB, BAP1, METTL17, TMEM170B, CMTR1,
R3HDM4, LOC100129794, ZSCAN22, KATNB1, BSDC1, ANO10, SNORA61, CEP76, NT5M, RPP25L, PPDPF, LOC100134713, ANKRD2, ZFTRAF1, ZNF773, CYBC1, RHOB, DECR2, CDKL3, LOC100652768, ZC3H10, CCT6A2P, RNGTT, LSM11, RETSAT,
COA3, CXCL5, CXCL1, RRP7BP, CBY1, NUP37, ZC3H6, LOC100130581, H3C6, MAMLD1, IMPDH1, FAM161A, MICAL2, SLC25A53, NKTR, SNAPC4, CCDC167, LOC100499466, HEATR5B, N4BP2, PRTFDC1, COBLL1, SNORA68, SNORA44, ACTG1,
PRR14, LOC147804, SPA17, NUFIP1, UCK1, COQ10A, NUDT16, ATP11C, NEBL, GLYR1, TRAPPC5, PLAGL2, LOC100130950, NCKAP5L, ZNF397, INPP5B, TOMM22, IGSF11, MIR4784, RAB34, CEP70, DTX3, RPL23AP64, TSPAN6, SNORD75,
ZXDB, IFT56, DMAP1, TOE1, GPR108, NKAPP1, PRMT9, METAP1D, H4C12, PLXNA3, MIB2, MIR22, STX8, MIR1539, SSNA1, H4C11, SUPT4H1, CCDC61, TSFM, GKN1, SECISBP2, DEMA1, RPUSD3, BBS7, AACS,
ANKZF1, PIERCE2, ARV1, LOC339803, SNORD34, DUS4L, CCDC124, SELENOM, RSPH3, MISP, SLC23A1, ZNF708, ZNF697, PIGK, ZNF557, USP28, ATXN7L3, TECPR2, ATP2A2, DAPK2, CENPL, TTTY14, THOC6, RAB36, NIPSNAP3A,
NIF3L1, ATP1A1-AS1, LOC100288637, CEP131, CPSF4, MOGS, USP35, LOC253962, LRP10, HNRNPA1L2, GMEB2, GLI1, PPP1R14A, TMEM234, ERCC2, RHNO1, SNORD32A, HDDC3, DCTN5, ZNF252P-AS1, DCAF13, NEK11, ZNF570, GMPPA, CENPH,
FAM3A, POLN, PUS7L, SCAND1, TNFSF9, MAGEE1, FN1, IFT43, ADGRB2, SRRD, CSTPP1, KCTD5, MIR215, ZNF552, RGS2, FHOD1, ERMAP, ATP6V0E2, DDN, BCKDK, ECSIT, C6orf147, C4orf46, ZSWIM3, MRPL43,
NGDN, DCLRE1C, GHRLOS, CLCN7, RNF31, SLC39A13, AOC2, PHF8, ATP9A, S100A2, VMA22, MBLAC2, FOXC1, LYRM7, DNAL4, ANKRD13A, MRPS34, ZNF274, PAFAH2, C1orf74, MLLT11, POP4, MIR1184-1, RIPK2, AGL,
POPDC3, SLC46A1, NUDT16L1, CARD8, H2AC13, PTGES, ILK, RBM5-AS1, SLC38A10, TTF1, HPS1, ARSA, FOXD2-AS1, GSS, MGST2, AIG1, MIR1278, NDUFB7, RAB4B-EGLN2, IDH2, H3C10, WDR12, LRP5L, MRPL48, ZNF837,
FOXM1, ZDHHC1, MRPL45P2, NUDT14, ANKRD26, NTAQ1, FHIP2B, FUBP1, PRR7, FTSJ1, TMEM14A, METTL6, LGALS8-AS1, LRIG2, GOLGA5, TIMM8B, PDXDC2P, SNORD138, STARD9, AMZ2, SFXN2, SENP7, DPP3, SYNJ1, THSD4,
LINC00102, ATP7B, FDXR, GTF3C3, DAAM1, LOC100132273, PKP3, UPF3A, ZNF37A, DRC8, GARNL3, NOMO2, ZNF25, ZNF823, ZNF341, MTOR, C5orf34, CHUK, COQ3, NME6, WDCP, UBIAD1, SNORD82, ZNF205, RAD51,
ERVK13-1, LOC728554, MMP17, CWF19L2, C2orf42, PRKCQ, NUPR1, D2HGDH, MYO6, AAAS, LOC100505817, TCEAL1, CASP6, MECR, R3HCC1, WDR13, RRN3P1, NR1H3, CHST14, DNAJB2, PARP9, CHCHD5, RNF215, SAR1A, C1orf50,
IRAK4, ZNF579, FAM124A, RHOD, MIR4707, C11ORF48, CALCOCO2, CDC14A, MUM1, HOXC8, C6orf120, BAIAP2L2, TBC1D19, RBBP9, LRRIQ3, SETMAR, ERMARD, EIF3CL, HMGCL, SNX30, TMEM98, CMC2, RCE1, GNPTAB, INTS13,
TRMT2B, SBNO1, QTRT1, MEIS1, LINC00273, BMS1P4, PLEKHF1, LOC100505687, DHTKD1, EXOC7, THAP7, TICAM1, INSIG1, AADAT, CCDC97, NDRG3, ZNF329, DTWD2, COMMD4, CLBA1, POFUT1, RWDD3, BCAP29, TCEAL9, ELOVL7,
PATJ, GSPT2, SCAI, PSMA7, NSMF, DNAJB11, ASH2L, RUSF1, LOC728723, MSANTD3-TMEFF1, LINC00471, GPHN, ZFP1, FKTN, VAMP4, PAN2, EAF1, ZNF624, CEP57L1, NEMP1, ZNF619, ITGB4, PIK3R2, C2CD2L, FAM86HP,
SDHD, PARS2, RRN3P3, SYNC, METTL26, H2AC20, TMEM268, CLP1, ZNF438, ASAH2B, WDPCP, RABGAP1, MVK, TWNK, ARL15, C18orf32, DYNLT2, AMZ2P1, UFC1, SNORD56, SNUPN, SEC24C, ZNF561, KXD1, C10orf88,
RPA2, ASB13, KIF27, RBIS, SNORD50B, LIPA, ACTR6, GPRASP3, MIR4646, SNORD35B, NDUFA6, BCAT2, KAT2A, ZFP82, FBF1, PRDX5, CCDC28A, DRC9, ATP8B2, CXXC4, FAS-AS1, LMF2, CIB2, MEAK7, MIR4312,
GNS, POLDIP2, DNAJC27-AS1, P4HA2, EPM2A, LOC375190, ACOT2, MAN1B1, RNF138P1, FLYWCH2, CIT, MIR760, ZNF594, MRTO4, SNORD45B, DELE1, DIO3, CDCA8, ATP5MK, COMMD3-BMI1, ACER2, POLR2C, CFAP410, TAF8, TTC12,
HES1, BLOC1S6, GALNS, ETFDH, NAA60, SNORD19, LOC729020, LOC100506713, WDR31, SNORA63, HEATR6, FBRS, COPE, MTRES1, MRPL11, MIR1184-3, H6PD, HINT2, ANAPC16, LOC387723, SGF29, CYBA, SZT2, ANXA6, WRAP53,
PRKRIP1, ATP5F1A, LOC284009, ZNF343, INTS1, MIR503HG, SLC35E4, ALDH7A1, LZIC, ALKBH8, ALG12, DIXDC1, COG5, SPAG5, FBXO43, RBAK-RBAKDN, DDIT4, SFN, SNORD87, UNC45A, ABHD14B, SLC9A8, ULK4, CARD8-AS1, COG7,
CUEDC2, SSR2, IFI35, ZNF37BP, LOC100506866, WDR93, UBE3D, COMMD7, CIAO2B, HAUS5, TMEM185B, TIMM10B, MIR3656, TM4SF4, TTPAL, UQCR11, GPR107, RIC8A, FAHD2A, EMC1, OAS1, LOC257396, PPIL2, INTS7, HACD1,
POLR2K, GDF15, NAT14, RANGRF, LOC729156, PKN3, GMPPB, RHOV, APEH, MRPL52, RPL39L, TMEM192, CLDN20, PCOTH, C6orf89, OMA1, DYNC2I2, SNORD35A, LRCH4, PMF1, CALR3, COQ5, SNORA17A, PML, MIR4747,
SPNS1, CCT7, ZSCAN20, IL10RB, SDF2L1, SNORA64, HARS1, DGCR6L, VEGFB, PARP16, TRAPPC2L, ZNF584, SNX29, BCDIN3D, YJU2, PGBD1, IQCN, LOC100288432, KCTD4, NEURL2, ZNF670, METTL2A, TSEN54, SUOX, METTL9,
PNPLA4, INPP5K, GATB, VCPKMT, GPATCH11, CYB561A3, MIR1184-2, POM121C, PCIF1, TGIF2-RAB5IF, MIR935, H4C16, DORIP1, GALNT11, PRADC1, MPG, DNLZ, PFDN4, TMSB4Y, SAXO2, CHKB-CPT1B, KIF16B, TYRO3P, GAL3ST1, GNPDA1,
ZFAND4, SENP8, CTC1, TRIP6, MOV10, GTF3C1, MYLK, MIS12, TAF1B, SLC26A11, ANTKMT, ZNF175, UCHL3, PEX6, SLC27A4, ZNF394, CPLANE1, AKIP1, VPS35L, PRKCSH, ZNF668, TRIM14, WDR27, MCRS1, F11R,
LOC100129722, SHLD2, NUDT22, TBC1D32, VIM, PRDM10, SPIN2B, MRPS11, LOC440288, DARS2, MIA2, WBP2, LBX2, HIGD2A, TUSC2, PHF1, FTH1, CARINH, WDR90, STK11IP, POP7, CHCHD1, RPL13P5, GINS4, HACD3,
APOBEC3C, SNORD10, FOXJ2, ZNF74, PEX39, SELENOO, PPARD, PER1, TRMO, AK8, GPR183, IFT122, ZNF252P, CCDC32, C3orf18, GALT, DHFR, GADD45B, LOC389765, MORC2, HEMK2, SIN3B, LOC100505549, DTX3L, NUDT15,
PTRH1, TERT, POLR1D, NDUFAF8, LOC100133091, PLXNA1, ACY1, FA2H, TMEM128, ZNF101, CDK11A, LOC648987, ZSWIM4, P2RY2, ADAMTS13, TRMT10A, BBS1, C18orf54, VPS33A, ID2, ENO4, LOC554206, B4GALT7, ZNF497, C11orf86,
DERA, PMS2P1, PHB2, DHX35, ARHGAP19, RPS6KA4, SNORD21, ZNF576, ACAA1, POLR3G, LOC643837, MMAA, LIMK2, MRPS31, EFNA4, SNORD86, SNORA70, DPH3, DNTTIP1, SHMT1, RFX5, IVD, LOC100506388, C19orf25, POMZP3,
ELOF1, ZNF765, KIF7, ZNF230, SLC67A1-AS, TMEM42, GLOD4, NEMP2, NMRK1, ZNF607, MIR3146, CDKAL1, TMC5, PIGF, TEDC2, LOC100506233, FBXO16, GPALPP1, TMEM253, SORD, IDH3G, FAM89B, FLJ41484, ABHD15, EXO5,
ZNF318, PTDSS1, POLR2G, LINC00265, RFLNB, UQCC1, FGFR4, LINC00339, C12orf43, TAF13, METTL25, LOC100379224, NECAB3, DOP1B, SUMF1, TMEM167A, RABGGTA, SERINC5, TUBA1B, RAB30, KRT7, MIR3136, PLIN2, TBC1D2, MESTIT1,
CDK11B, ESS2, ZSCAN31, SNORA28, PDSS2, SLC39A3, COPG2, ANKRD18B, PFAS, ISL2, FOXRED2, GALNT1, MAP2K7, LOC148413, LOC100190939, HLTF, MICOS13, PKMYT1, TP53TG1, ZDHHC4, ANGEL1, MRPL53, HMCES, LOC220729, WASF1,
DOLK, OSTF1, TAF11, ARGFXP2, GPATCH3, SLC9D1, IFTAP, TTC28, POLA2, RCC1L, PASK, TSGA10, CPT2, CYP2S1, LOC541471, ZNF684, C10orf95, NR1D1, SNAP23, COA5, GDAP1, MIEN1, NR2C2AP, CUL7, GGT7,
DDX28, VASN, SLC66A1, CLPP, ARSB, TEX55, MNX1-AS1, SPEF2, PLA2G15, ID3, MIR30C2, ZC3HC1, CCNQ, OTUD6B, CASKIN2, AK9, LEKR1, SNORA9, BBLN, SNORA27, SPHAR, KCNN4, DLAT, CAPG, SNORA16A,
WASHC3, TMEM43, SNHG5, JOSD2, SYT17, CCAR2, METTL27, DBT, CFAP418, ZNF17, HCG25, GM2A, LIMA1, WDR24, ZNF417, HKDC1, CPNE3, YIPF1, WDR19, FAM241B, SNORD104, STX4, CACTIN, RXFP4, EIF2D,
MICAL1, TTC16, GLIPR1L2, PHF13, ANGPTL4, ATP5MGL, ELMOD2, H4C1, LINC01816, SNX15, NPHP1, UBE2A, CEP41, HSPA1L, STAT2, SNORD83A, ANKRD39, LTBP1, SCNN1A, PPM1F, ARMC6, EMP3, UNC119, ZNF383, ATAD3A,
MRPS18C, MSH3, CCDC57, PXMP4, CWC15, RBM8A, EXOSC6, KIFAP3, ZSCAN21, ZNF530, MTMR11, NELFB, MIR130A, LRWD1, GPAM, ZKSCAN2, TAS2R20, SLC25A21, WDTC1, ALG2, CBFA2T2, RNF103-CHMP3, PTPN18, SMCR8, CYB561D2,
ZDHHC12, PHETA1, LIN37, HPS4, AURKAIP1, LARP7, APH1B, CCDC137, PIGQ, SLC25A14, SLC18B1, VPS54, MMAB, C22orf39, BBS4, TMC7, LNPK, SEC61B, SULT2B1, ZNF761, TBC1D7, DRC4, IFT38, ERO1B, YJU2B,
ZNF436-AS1, CRELD2, C14orf93, ZBED8, SIL1, TTC38, ZNF783, MNX1, MIR1914, CXCL3, TRIM21, RTN3, HOXC9, ALKBH4, TGFB1I1, MRPS24, FOXD2, TUBB4B, SLC52A2, ZSCAN29, NIPAL3, MIR3188, MTRF1, MRPL9, DUSP18,
FADS3, ZNG1E, PODNL1, SAMM50, ZW10, YIPF2, TRIM7, ASPHD1, GNRHR2, DNAAF4-CCPG1, SPATA12, NAA80, MED1, PIN1, SCRN2, HGSNAT, EFL1, LOC100130987, LYRM2, DUS2, SNORD88A, PCED1B, MED8, EXTL2, RAB27A,
ARB2A, NRARP, CRPPA, HIGD2B, TXNL1, ELFN2, TOMM40L, FAM174A, TM4SF19, AP4B1, SNORD8, WDR77, LANCL1, ZNF18, TYW1, SPPL2B, JRKL, NCAPH2, KCTD18, HMGB3, INSL4, SPC25, XAB2, CWF19L1, MTMR14,
SNORD100, OSBPL1A, LOC645166, CCDC198, CDCA3, C1orf122, FKBP7, SFXN4, SEMA4D, PFDN2, RRN3, ZNF431, SNORD18C, SGSH, SYDE2, LYST, SNORD102, MSX2, LINC00115, LOC100616530, STK33, CDA, PNMA2, ESYT1, CENPI,
NCKIPSD, CCPG1, THSD1P1, PEX10, MIR4657, SDHAF4, ADRB1, MCM2, ADAM15, LAGE3, ATP5ME, H2AC21, PIF1, CCS, MED24, WFDC3, DHRS4, FAS, PDIK1L, MEIS3, NSUN6, AKR7A2, DPCD, RASSF9, KATNIP,
ARL1, LOC730668, DNAJC16, THOC5, RIN1, ZFP37, UBR7, NBR1, SAT2, ZFP14, GPR137, GAA, SNORD15B, C5orf22, DPYSL2, NAB2, MREG, FITM2, SPATA25, ZNF597, VPS16, ARAP3, ZNF142, CHKB, SNORD67,
PARD3B, MIPOL1, MCRIP1, LRP5, CCDC127, ZNF620, VSIR, CFL1, TOP1MT, TUBG2, ZXDA, ALAS1, ALPK1, FAHD1, RTL8C, RARG, RAB11FIP1, HSD3B7, INTS15, LOC284440, FKBP9, TBCCD1, SMARCAL1, MIR330, ACO1,
DCTN3, PYROXD2, ZNG1C, MIR4519, NADSYN1, ING4, HYOU1, DHRS7B, CCDC134, FAM229B, ANAPC2, LGMN, RNF5P1, PAXX, CDHR2, KMT2D, BRCC3, FGFR1OP2, ZNF408, SLITRK6, LOC100130705, BOC, DBI, MZT2A, NDUFA13,
PTGS2, ECE2, DENND2B, HIC2, ACADS, WDR91, KAT8, NSUN5P2, LCMT1, SNORA55, RBM48, FAM234B, BLOC1S5-TXNDC5, ACP2, FLJ21408, CCDC59, ITGBL1, CENPK, MIR3944, PDZD7, PFN4, TAF12, RBAK, BOLA1, PCGF2,
PHF7, UBC, VPS25, HARS2, PEX11B, CCNO, CNST, SHLD1, RBX1, RMDN3, GPN3, WDR54, ERGIC3, TIMM29, POLB, LARS2, NRSN2, TYMS, HCFC1R1, CC2D2B, ESF1, ZNF703, PLA2G6, TRIB3, BPNT1,
MIR183, SAXO6, COX14, LOC100272228, USF3, CCDC159, DHODH, PFKL, ACKR3, POLR2H, NPRL2, STC1, CDK5RAP3, HOMEZ, METTL2B, ZNF112, KDM1B, ODF2L, GSDMD, HDAC8, ATOSB, ZSCAN2, B9D1, PHC1, CRH,
ERCC6, H4C5, ENGASE, FAM218A, ARPC4-TTLL3, DROSHA, TRMT61A, PITHD1, MRPL2, PLOD3, LZTFL1, SLC10A7, CLDND2, ADI1, LPIN3, MIR3190, FBXL8, CRTC1, PCED1A, RWDD2B, EDN2, SAMD1, ARMC2, NHERF1, MINPP1,
ALG13, CHTF18, HEBP2, ARHGEF40, IRF2BP2, ARL6IP5, URGCP, HMGN5, PSMD13, ERG28, NUDT18, LLGL2, AP4E1, TAF6, ZNF775, MRPL28, LOC728819, TMEM219, RNF214, ACOX1, RAD51B, ZNF621, KBTBD7, SRM, NDUFAF5,
TEN1-CDK3, NBPF15, ACTR5, LOC344967, C19orf47, PMS2P5, CDC25C, PSMD10, SAP30L, ZNF527, ETFB, LSM7, RETREG2, SCARNA15, SFXN3, CTU2, KLF4, ERLN, MIR194-1, PRELID2, ASB8, ALG14, FAU, CYTOR, USP46,
DPY19L2, ZNF34, RNASEH2A, TFPT, TMEM208, ZYG11A, OTUD5, DPRXP4, GET1, DNAJC9-AS1, EME2, SNORD66, MOB3B, LOC100128531, KRI1, LMLN, MLYCD, ELAVL1, HERC2, S100P, ARPC4, TRNAU1AP, LYAR, CIMAP1B, BCAS4,
DPH1, CAMK1, KRTCAP2, SNORA16B, MRPL27, CHEK1, TM4SF19-DYNLT2B, JUNB, ZFYVE26, ZNF567, XRCC4, BRICD5, LOC100505666, CORO1B, LOC100505702, PKD1, EPHX2, ZNF184, BORCS8-MEF2B, ZNF277, BCAS2, CYB5D1, DTL, CLEC16A, MTIF2,
ZCCHC17, KDM6B, MIR3191, CAB39L, METTL1, BRMS1, POFUT4, HELB, LRRC75B, AAMP, H2BC13, DNAJC9, ZNF585B, MIR567, ZFHX2, ALG1, FDPSP2, SNORD38B, EEF2KMT, MIR937, MAP3K13, SPSB2, MIR125A, COMMD3, DHRS12,
IPO13, NHSL1-AS1, OLMALINC, MIR1248, ERI2, SCNM1, AMN1, TSNARE1, TEPSIN, HORMAD1, SESN1, ZNF70, OAZ3, ZGRF1, MRPS7, SERGEF, HSPBP1, EEF1AKMT3, RPS25, FZD8, PRAF2, MTHFSD, ZNF573, FSIP1, DEGS1,
FLCN, ZNF235, NEU1, GOSR1, TRAPPC11, GTPBP2, SLC25A5-AS1, OFD1, FBXO4, LOC100506469, PTTG1, CLN3, H2AJ, DAZAP2, GBA1, INO80E, RBM43, SNORD38A, FRAS1, TCTN2, DOK1, MIR192, ALDOA, TBCB, MIR324,
ZNF446, MRI1, PTGR2, CXCL2, PEX11A, TADA3, PCBP1, ZNF792, RPS6KA1, HES4, FDX2, DYNLT2B, TUBB3, INTS4, EPG5, AVEN, SNORD71, CD24, TFB2M, OSR1, ZNF672, ANTXRL, EOLA1, SNORA50C, GLMN,
TMEM17, TSPAN31, ZNF48, TRUB2, PYGO1, DSTNP2, PLEKHO2, MIR4516, RASSF4, MED11, ABCA1, LOC100507557, PCYOX1, RPS6KA5, ULK3, CFAP210, TRPM4, SPC24, S100A4, TMEM141, FAM86EP, SGK2, FAM76A, SUGP1, HAS2-AS1,
ATG4D, ZNF41, ZNF768, ZNHIT1, RAB4B, GLT8D1, DNAJC27, CHCHD7, TCEANC, ARL2BP, NDOR1, SNORA33, BUD13, RPS6KB2, TRIM23, FDXACB1, IFT172, MYSM1, HAUS1, ZNF416, NUP85, GLTPD2, SNORD77, FAM86C1P, NMNAT1,
TMEM94, CREB3, COQ4, LIPT1, ZNF211, DOCK4, PRSS53, MAML2, SELENON, TIMCC, ACSL1, IRAK1BP1, RNASEK, MIDN, SLC25A15, ZNF791, TBK1, NOP14-AS1, ZNF14, ALDH1A3, VCF2, SAMD11, LOC100289561, SLC25A39, ATP5PD,
PPCS, L3MBTL2, SNORD16, TRAPPC13, CIAO3, RPS28, HDHD3, HSDL1, CCN1, RWDD4, TRMT112, KCTD11, PEX3, ADHFE1, HNF1A-AS1, CCDC68, UPK3B, BLOC1S3, ORMDL1, VPS41, MIR181B1, POLR2I, USP43, LOC642236, PIGA,
SLC27A2, PEX26, EIF1AD, FOXE1, HROB, MTRNR2L3, IQCC, HECTD3, RCN1, AFMID, LOC96610, PSME2, CARS2, FBXL6, ALG9, BSN, PYCR1, GRN, PEX7, USF1, RAPGEF2, KLHL27, ZNF517, CPPED1, SENP2,
UQCC6, DTD1, ATP2A1, LOC100506321, NNT, NDUFS7, MIR1343, ZMYND12, WDR83OS, SAR1B, NRBP2, SNX16, MIR4745, PAQR9, TNFAIP1, WDR45, BAHCC1, CARD6, JOSD1, SLC39A11, ZNF425, LOC100288069, ALKBH6, LINC00852, DCUN1D2,
AKAP7, PHIP, FAM161B, SIGMAR1, ZNF487, LRFN3, UFSP2, SLC38A9, PECR, RAB40C, CLMB, CITED4, CLCN6, RHBDD1, MED18, CAMTA2, PITPNM1, ZFP41, ZNF268, DUSP8, RPUSD1, TPCN1, PMS1, STXBP4, MARK4,
LOC646762, C9orf78, PEMT, MIR424, NEK1, EEFSEC, ARMCX3, CNPPD1, ZNF569, KRT10-AS1, LOC646851, RPS27A, ALG10, FAH, LGALS3BP, TEKT4P2, PMVK, POLH, SLC2A6, LIF, MICAL3, SYVN1, EOLA2, FANCD2, MIR564,
TXN2, OSGEPL1, USP27X, MPI, LOC283922, PLEKHH1, ZDHHC24, SLFN5, BABAM1, ARMCX6, PIM2, NUDT12, LOC100506963, THG1L, YIF1A, ZNF181, PIP5K1C, MZF1, GID4, AGA, CCNDBP1, LOC100505648, COMMD9, MRPS15, SCAP,
POLR2F, HBEGF, HOXC5, LOC100270746, EDEM2, BORCS8, WHAMMP3, BBOF1, SNORD48, CTSC, ACYP2, CCDC87, DYRK1B, TTC31, NLRX1, CCN2, NDUFA7, POM121, ATG2A, GNPAT, MIR186, SNRNP40, USP18, PLEKHG4, ZNF432,
ZNF22-AS1, MAN2A2, ZIC5, ST6GALNAC6, GRIPAP1, KAT14, PTPN6, TAOK3, INO80B-WBP1, PQBP1, ZNF430, TIMM17B, RFC2, KIZ, AP5S1, UBA1, NQO2, HIP1, SWI5, CTNS, SLC25A20, MGC72080, ZNF839, FKBP8, LOC283104,
LOC100507466, SNORD18B, SYDE1, PIGH, LRFN4, MTX1, ZNF548, NPDC1, MIR503, ZNF219, POLR2J4, CROT, ENTR1, PLEKHM3, PLD3, DEPDC5, COQ8B, KRABD4, ANKRD18A, PRPF31, C11orf24, LRP11, TAS2R46, CTBS, PHOSPHO2,
SLC35F5, RAB15, LOC100289341, EIF3G, PDP2, IGFBP6, AMACR, ZMAT5, IFT70B, C16orf95, SVBP, ZKSCAN4, KIF3B, IFT22, BPHL, GRAMD1B, DOHH, ADAT2, KPTN, PICK1, TMEM138, FAM86DP, ZNF283, BLOC1S5, ZNF646,
IFT52, ZNF407, MIGA2, SPACA6, UGGT2, DSN1, MACROD1, INO80B, C19orf33, ARMC9, RRP36, APOC1, PDPK1, PNPO, GYG2P1, BCS1L, LOC100507462, RBMX2, BAD, MEA1, ZNF710, ZNF829, FAM117B, KRT8, LOC100131060,
SSC5D, FBXW9, STRA13, SLCO1B3, SOX12, ABT1, MAN2B2, LYSMD1, ZNF30, MAP3K10, APBA3, DNAAF1, INPP5F, MAD2L1BP, TMEM67, MSRB1, YIF1B, GUSBP1, SNORA81, GIN1, RPL8, PKN2, TUT1, EIF1AX, NARF,
ZNF35, GNAZ, NDUFA12, SLC38A7, TMEM169, UQCRH, TEFM, NOC4L, PRMT3, ZNF845, SNORD98, CCDC82, ABHD14A-ACY1, PPP1R3D, NR2F1, RRP8, ZNF549, RNASEK-C17orf49, COMMD1, CFAP36, MRPL34, FAM234A, DNPH1, LCA5, NICN1,
FDFT1, SNORD57, LOC151534, MIR1249, GGACT, ZNF547, ZNF688, NUCB2, KLHL11, FAM156A, NPC2, ACAD8, RPRD1B, SBDS, THYN1, ZSCAN12, ZNF764, FAM76B, MKNK1, EXOC3L4, FBXL12, KCNG1, ATG9A, TUBGCP4, POU5F1P4,
ZBTB48, PTAR1, DDX51, MTHFR, BTBD19, KDM5B, TUBE1, ATF6B, TAX1BP3, GAS5, SLC30A7, SP9, UQCC3, C5orf24, LOC284385, IRF9, CEP164, ALG3, PRPSAP2, NEU3, LOC100506844, DPY30, MEST, CEP112, MIR1537,
SLC17A5, TMEM86B, TRIM16, GEMIN6, SMUG1, ZNF670-ZNF695, TERC, LOC100507173, ZNF420, SLC38A12, TEN1, USP21, TRAIP, CEP78, LOC100131733, UBN1, TMEM107, ZMYM6, ZNF696, XRCC1, FTL, PRXL2C, HSCB, DGLUCY, ZNF461,
LOC100859930, TOMM7, LOC284751, WDR17, ANKEF1, KRABD3, MSTO1, ITPA, LRRC41, EIF2B3, PA2G4, FIG4, DDX49, FKBP10, ABHD12, RASSF6, SNORD117, HIBADH, LOC91948, PDCL3, PKIG, AKAP5, GOLGA2, FANCE, LOC386597,
NDUFB2, GRK3, ARHGAP1, SLC26A1, ATG2B, CACNG6, RUSC1, LOC100630923, ARL3, BORCS7, B3GNT3, EME1, MTERF3, WBP1, TTC13, PTCD1, PIGB, CLUHP3, FBXO48, BCL7A, SRP68, LOC100306951, USP5, CCNJ, GINS3,
STAG3L2, IRX5, TYMSOS, ARFIP2, DKKL1, TMEM38B, BBS10, MIR4756, SPAG5-AS1, CCDC138, ZNF287, DNPEP, TAF5, CWC25, SLC49A4, SNORA71E, ALYREF, PRPF38A, FBLN1, ZNF778, ATP5F1E, SLC71A3P, SLC25A30, THAP7-AS1, CARD19,
BRME1, EZH1, ARL6, ZNF780B, ZNF488, TPP1, RNF216P1, H1-10-AS1, HSBP1L1, FBLIM1, TULP3, IL11RA, PPP2R3B, SP2, SLC35E3, GPER1, ADCK1, CLCN4, PEX1, SOCS4, STK26, ZNF212, NTAN1, LOC645513, PEBP1,
TEX22, BTF3L4, FBXO2, ZNF658, ASCC2, SNORD18A, TOP1, ANKRD9, ALKBH3, ASAP3, FAIM, AKR1B15, GLI4, HELQ, TOP3A, ISCA2, RGL2, TMEM167B, SCAND3, AIRIM, YARS1, MLLT10P1, LOC100286844, MAP2K5, CXCL8,
ACAD11, TMEM102, DCLRE1A, ANGPTL5, SEC63, ALAD, MCM8, NABP2, HAGH, SHPK, GON7, SNORD1A, STXBP2, ZNF568, LOC100144603, MT1X, WDR18, ESAM, ACACA, MIR4678, WRAP73, WARS2, ODAD4, ACOT8, EMG1,
FKBP5, SRPX2, SYF2, TIFA, MTX3, SNORD89, H2BC21, DDX60, RFXANK, ZNF222, LOC730101, LITATS1, P3H1, G6PC3, LOC100505678, CERCAM, SEC61A2, SNX21, EHD3, GCAT, UBE2D4, SNORA5B, TMEM190, B4GALT2, NME4,
STX12, NUP62CL, MTTP, SH3BGRL3, PHGDH, RMND5B, HYI, CRYM, ALG10B, CCL2, SLC66A3, COG1, H4C8, NOP16, TOR2A, LNX2, BANF1, SLC25A35, MEAF6, ANAPC11, CENATAC, MBD4, SPATA7, AGO1, NFKBIZ,
LOC654342, RILPL2, RPL12, PSME3IP1, YY2, ZNF784, KCTD2, FAM222B, TCHP, ANKAR, SLC10A3, PNKD, DCLRE1B, ST3GAL1, TRIML2, LOC401431, ALG8, RNFT1, TACO1, FPGT-TNNI3K, TLN1, UFL1, SLC25A4, CCDC142, ASTE1,
ENTPD3-AS1, ZNF786, ZNF398, EVPL, CEP57, NUBP1, MCCC1, PALM2AKAP2, CDKL1, DTNBP1, FSAF1, ARHGEF17, HEMK1, RNF135, MIR762, RHBDL2, HTRA2, EIF3I, CNPY4, ZNF136, SKA1, RPP40, ZNF197, HASPIN, LOC642361,
KCTD17, SCARNA14, MAPK12, FGB, MTO1, HINFP, CEP162, IKBKG, RRP12, PIDD1, ARHGAP35, MYH7B, ZNF615, SAMTOR, PGAP6, KHDC1, MELTF, OXNAD1, CSTF2, RING1, BBC3, S100PBP, MIR4721, ARL2, TOR1B,
ERLIN2, TMEM72-AS1, TMEM62, NIT2, FAAP20, PPOX, UBTF, RBM42, LINC02908, MRPL46, UTRN, PORCN, CTNNBIP1, ZFP64, ZNF490, FBXL19, SNORD74, PDHB, MIR663A, ALDH16A1, MGC2752, ASPM, ERCC1, ROCK1P1, SEPTIN7P2,
PILRB, MAU2, TTC23, COPS7A, COMMD8, LOC100131089, CARF, YRDC, HPDL, RAD54L2, DNAL1, RBM15B, DPH6, MDH1, SLC2A3, PCNX3, CHMP2A, PCSK7, MIR3615, MAPK7, ZFP90, MRPL41, RPAP2, PLGRKT, TPMT,
DENND6B, GUSBP11, MTRNR2L2, ABHD14A, SRGAP2B, MIR3189, LIAT1, LOC441242, CEP250, ARL6IP4, UBL5, MIR3648-1, CASP10, MRPL49, SWT1, TMX4, MIR3198-1, TTI1, CFAP20DC, GTF3C6, KLHL12, SMIM26, CENPN, ZP3, TRAPPC6A,
C1RL, MOCS2, SIRT5, SNORA17B, LOC81691, IRF2BPL, ZNF875, H1-10, C9orf40, PANK2, SLC12A9, IL11, HIRIP3, PTPDC1, ZNFX1, PLIN3, ZNF771, BCAM, ATP6AP1, ZNF155, SH3BGR, TYW1B, ZER1, ATP23, LOC100506046,
CDC40, UQCR10, TBC1D13, TMEM134, LOC439949, NNAT, BOK-AS1, CMC4, GOLGA1, DMAC1, ZRSR2, LSM10, TIMM44, SLC47A1, TSSK6, SETDB2, BCLAF3, AHRR, MIR4653, TAFAZZIN, PRICKLE3, LENG1, AUP1, ZBTB49, PIH1D1,
MIR4690, ADCY3, SLC16A13, P3H3, CES2, TRIM38, GMEB1, ATP6V1F, WDHD1, TIMM23, ENTPD5, CLHC1, ATG4C, RRAGC, ARFRP1, ASL, TOB2P1, SCML1, SAP30L-AS1, TFIP11, PMF1-BGLAP, SRGN, MIR4683, ZNF841, ST6GALNAC4,
SLC25A32, LOC100499484, POLR2J3, LOC100233209, LINC00111, SNORD76, SLC35D2, ZNF614, GTF2H2C, CROCCP3, FAM32A, GJD3, SNORD42B, TADA2A, LHPP, UROD, LOC100505681, ALG11, ZNF226, HYPK, FPGT, ZBED3, FLJ30679, DXO, PA2G4P4,
CHFR, OXLD1, IKBKE, OPTN, BCL7C, EFCAB6, TMEM205, BEND3, ARID3B, NIPAL4, LOC150776, ZNF256, VPS11, UNC50, TCEAL3, DHX38, PRUNE1, TMEM147, HRCT1, TRMT1L, TTLL5, MUTYH, IMPA1, TPST1, SRP14,
XPO5, TMEM35B, C2orf76, KRT18, CINP, DHDDS, LOC285540, PET100, C19orf44, ZNF331, ZNF483
